Organism: Homo sapiens
Source: Enrichr library Jensen COMPARTMENTS
Set type: proteins located in a subcellular compartment
Resource: http://compartments.jensenlab.org/

Genes (11):
CDK5, PINK1, NMUR2, SYN1, SLC17A7, RAC2, VAMP2, PIP5K1C, SLC17A6, RAB3A, BSN

Gene set: Synaptic vesicle, resting pool
